# rno-miR-3120

Organism: Rattus norvegicus
Source: miRDB v6.0
Method: targets predicted by MirTarget, scored from 50 to 100; a score above 80 is most likely real

Predicted targets, score 80 to 90 (72):
- Acvr2a (activin A receptor type 2A)
- Adgrl1 (adhesion G protein-coupled receptor L1)
- Adss2 (adenylosuccinate synthase 2)
- Akirin2 (akirin 2)
- Ank3 (ankyrin 3)
- Arf6 (ARF GTPase 6)
- Asb13 (ankyrin repeat and SOCS box-containing 13)
- Atl2 (atlastin GTPase 2)
- C13h1orf21 (similar to human chromosome 1 open reading frame 21)
- C1h6orf120 (similar to human chromosome 6 open reading frame 120)
- Caprin1 (cell cycle associated protein 1)
- Ccne2 (cyclin E2)
- Cct2 (chaperonin containing TCP1 subunit 2)
- Cenpc (centromere protein C)
- Clock (clock circadian regulator)
- Cltc (clathrin heavy chain)
- Col3a1 (collagen type III alpha 1 chain)
- Ebag9 (estrogen receptor binding site associated antigen 9)
- Elfn1 (extracellular leucine-rich repeat and fibronectin type III domain containing 1)
- Fam20b (FAM20B, glycosaminoglycan xylosylkinase)
- Gapt (Grb2-binding adaptor protein, transmembrane)
- Hacd3 (3-hydroxyacyl-CoA dehydratase 3)
- Kif13a (kinesin family member 13A)
- Larp4b (La ribonucleoprotein 4B)
- Lats1 (large tumor suppressor kinase 1)
- Lingo2 (leucine rich repeat and Ig domain containing 2)
- Mafk (MAF bZIP transcription factor K)
- Mag (myelin-associated glycoprotein)
- Man2a1 (mannosidase, alpha, class 2A, member 1)
- Mapk8 (mitogen-activated protein kinase 8)
- Mapt (microtubule-associated protein tau)
- Mat2b (methionine adenosyltransferase 2 non-catalytic beta subunit)
- Mdfi (MyoD family inhibitor)
- Med21 (mediator complex subunit 21)
- Mefv (MEFV innate immunity regulator, pyrin)
- Mettl9 (methyltransferase 9, His-X-His N1(pi)-histidine)
- Myt1l (myelin transcription factor 1-like)
- Ndrg4 (NDRG family member 4)
- Nedd4l (NEDD4 like E3 ubiquitin protein ligase)
- Nr3c1 (nuclear receptor subfamily 3, group C, member 1)
- Oaz1 (ornithine decarboxylase antizyme 1)
- Ogfrl1 (opioid growth factor receptor-like 1)
- Oxct1 (3-oxoacid CoA transferase 1)
- Paf1 (PAF1 component of Paf1/RNA polymerase II complex)
- Pdgfb (platelet derived growth factor subunit B)
- Pdhb (pyruvate dehydrogenase E1 subunit beta)
- Plekha1 (pleckstrin homology domain containing A1)
- Pou4f2 (POU class 4 homeobox 2)
- Rbl2 (RB transcriptional corepressor like 2)
- Rdx (radixin)
- Sdf2l1 (stromal cell-derived factor 2-like 1)
- Sec16b (SEC16 homolog B, endoplasmic reticulum export factor)
- Sestd1 (SEC14 and spectrin domain containing 1)
- Sh2b3 (SH2B adaptor protein 3)
- Slc35d2 (solute carrier family 35 member D2)
- Slc6a17 (solute carrier family 6 member 17)
- Smg7 (SMG7 nonsense mediated mRNA decay factor)
- Snx11 (sorting nexin 11)
- Sptlc3 (serine palmitoyltransferase, long chain base subunit 3)
- Ssh2 (slingshot protein phosphatase 2)
- Stat3 (signal transducer and activator of transcription 3)
- Surf4 (surfeit 4)
- Tcf7l2 (transcription factor 7 like 2)
- Tgif2 (TGFB-induced factor homeobox 2)
- Tgs1 (trimethylguanosine synthase 1)
- Thbs2 (thrombospondin 2)
- Tm6sf1 (transmembrane 6 superfamily member 1)
- Tsbp1 (testis expressed basic protein 1)
- Ube2i (ubiquitin-conjugating enzyme E2I)
- Unc5c (unc-5 netrin receptor C)
- Vdac1 (voltage-dependent anion channel 1)
- Vom2r40 (vomeronasal 2 receptor, 40)

Predicted targets, score 90 to 100 (45):
Slc7a14, Cdca7, Pfkfb4, Nck1, Serpine2, Zbtb39, Sbno1, Tbx18, Wee1, Gdap2, Rtf1, Tbpl1, Etv5, Slc31a1, Dcaf12l1, Arf3, Klra2, Dda1, Capn7, Ptprj, Irf4, Scaf4, Bicd1, Abtb2, Polq,
Efr3a, Epm2aip1, Tmem107, Thap12, Necap1, Usp53, Wasl, Cnih4, Zfp608, Kif26b, Cul3, Usp9x, Trib2, Epb41l3, Cnbp, Slbp, Adgrl3, Mterf2, Slc25a46, Mex3c
